Organism: Homo sapiens
Source: ChEA3 tissue library, prostate
Content: genes co-expressed with the factor in samples of this tissue

Co-expressed genes (300):
TMT1B, ASB9, PON1, GRIN2D, HSPD1P18, PEG10, GABRB1, CGB2, SCRIB, HGF, ZNF579, AC010091.1, VWA5B2, POU3F2, CLIP2, CGB1, SUSD2, PRSS41, FEM1AP2, A1CF, RPS27P29, FEM1AP1, CPN1, AC004556.1, IRF2BP1,
GRM8, EML2, RBMY1B, AIFM3, ADGRB1, HABP2, COMTD1, CCND1, C12orf75, NHERF4, RP11-402P6.15, RALGPS2, MYRF, VIL1, CTB-60B18.6, SPINK1, RP3-422G23.4, GATA3, TMEM158, ANKRD33, MUC13, TM4SF5, MAGEL2, DDX43P3, EZHIP,
PTGER1, MAGEA4, CGN, ANKRD52, NOG, PRSS21, AC255093.2, SSX2, SGCZ, ADGRL3, ALB, FOXL1, GPR37, TNNI3, LHB, CILP2, BMP6P1, MVP, TDRD9, GFY, PPY2P, CGB3, GUCY2D, RECQL4, CA11,
TMEM200C, RP11-407N17.3, C5, SSX3, CNTNAP3P2, TFAP2A, C8G, IER5L, PCSK1N, PCDHA13, HS3ST3A1, INPP5E, PPP1R37, PLEC, ZNF672, ANKRD9, PBLD, MOB3B, HBE1, AC104073.1, RIN1, ACTN4, SLC2A1, ERCC2, CAMK2D,
IQSEC2, CTB-159G17.4, PAK6, SSX2B, IRX3, DDX51, ADSS1, PAX6, CHRNE, RP1-169K13.3, SMC1B, AKR1C4, SLITRK6, RASA4, PTH2, CLPTM1, BOP1, LRRC14, TIGD5, PLEKHA6, CASKIN2, IGFBP6, RHOT1P1, HEY1, TRHDE,
ACY3, ANXA11, SPSB2, CTAG1A, FAR2, ABHD17AP5, ARB2BP, HNF1A, DNAAF3, DHX34, H3C7, TNNT1, OR51B4, SLC7A5P1, FTLP12, FZD8, GNAI2, IGLVI-56, MVD, RP11-1E11.1, ABHD17AP4, AF277315.13, DBX2, CTAG1B, NTN3,
CLRN3, AC007395.4, FJX1, MCUB, HNF4G, GUCY1A2, NAGS, MAF1, ANP32E, PCDHAC2, NPW, ZNF865, PCDHA8, RADX, PSMD4P1, FBXL14, C12orf56, EHD1, MAGEA5P, CTDP1, CDCA4, SFTPD, IGKV1OR-3, MRPL43, HCG4P5,
GSDMD, ANXA10, CAMK2G, TSPAN4, PLPPR5, P2RY2, DUS3L, DHX30, PRCD, SNTB1, SPRED1, NKX2-5, PPP6R1, ZNF496, KCNK9, MRC2, LRWD1, YBX2, LIG1, LRP10, PLS3, MAL2, JPH3, MDGA2, TGFB1,
TMEM74, DRAP1, PARD3, PLEKHF2, ZNF628, RP1-85D24.1, POLD1, CTB-60B18.10, PCDHA2, CHST7, LMF2, ANKRD26P1, GBX2, PPT2, CENPB, KIF16B, EPS8, ADCY8, ALDH5A1, HNRNPUL1, MAP4, ALDH3A2, ZFYVE19, BECN2, NES,
GNPAT, PXDC1, FAM111B, SIRPB3P, ABCB10, SIVA1, SNAP47, UBE3B, HMGN5, H4C11, PCDHAC1, IGF2BP3, ERF, RHOT1P2, MAP3K7, BAZ2A, SSX9P, NTSR1, AP2A1, SGCE, CORO1C, PLOD3, PCDHA12, CPSF1, CSRNP2,
ICAM5, GABRB2, RIBC2, RHBDL1, SLC12A4, SSH3, GRN, MFSD6L, MSH2, SSTR5, SPHK1, RP4-725G10.4, LRRC8A, TEAD2, LIPI, CENPVL3, DMWD, SSTR1, TRIM74, FEM1AP4, GABRQ, RPRML, CCNJL, ZNF711, H2AC8,
H3C15, H3C14, TMEM156, FOXA2, SIRPA, MOGS, POLE, ZNF281, PLCD3, FNDC11, FOXO1B, PRR23A, HSPE1P14, MROH6, YOD1, PKN3, FUT8, TSPAN8, BCORL1, CARD19, PALD1, LZTS2, PTP4A1, PPP1R13L, ZNF787

Transcription factor: ZNF503 (zinc finger protein 503)
